GO term: response to polyamine macromolecule
Species: Escherichia coli K-12
Database: Gene Ontology annotations
Description: Any process that results in a change in state or activity of a cell or an organism (in terms of movement, secretion, enzyme production, gene expression, etc.) as a result of a polyamine macromolecule stimulus.
Identifier: GO:1904583
Synonyms: response to polyamine; response to polyamines
Parent terms: is a response to nitrogen compound
Aspect: biological process
Evidence codes: IDA direct assay

Genes annotated directly (1):
- atoS (sensor histidine kinase AtoS): acts upstream of or within, IDA PMID:17475408
